# ICD10:G10

Organism: Homo sapiens
Source: DISEASES (Jensen lab), knowledge channel; confidence from 1 to 5

Genes annotated directly (1):
- HTT (huntingtin): confidence 4, AmyCo | confidence 5, MedlinePlus
